Organism: Homo sapiens
Source: KEA3, Cheng.KSIN library
Content: kinase-substrate interactions compiled by Cheng and colleagues

Substrates (26):
- ASAP3 (ArfGAP with SH3 domain, ankyrin repeat and PH domain 3)
- ZYX (zyxin)
- SRXN1 (sulfiredoxin 1)
- PRKAG3 (protein kinase AMP-activated non-catalytic subunit gamma 3)
- PHAX (phosphorylated adaptor for RNA export)
- AIRE (autoimmune regulator)
- EIF4B (eukaryotic translation initiation factor 4B)
- TIMM23 (translocase of inner mitochondrial membrane 23)
- HCLS1 (hematopoietic cell-specific Lyn substrate 1)
- CSRP3 (cysteine and glycine rich protein 3)
- PPP1R12A (protein phosphatase 1 regulatory subunit 12A)
- PPP1R8 (protein phosphatase 1 regulatory subunit 8)
- SARS1 (seryl-tRNA synthetase 1)
- EIF2AK2 (eukaryotic translation initiation factor 2 alpha kinase 2)
- SOX10 (SRY-box transcription factor 10)
- OTUD7B (OTU deubiquitinase 7B)
- CSDE1 (cold shock domain containing E1)
- MYC (MYC proto-oncogene, bHLH transcription factor)
- BFAR (bifunctional apoptosis regulator)
- NEUROD1 (neuronal differentiation 1)
- PRDX1 (peroxiredoxin 1)
- MTA1 (metastasis associated 1)
- EIF4H (eukaryotic translation initiation factor 4H)
- CKM (creatine kinase, M-type)
- HLCS (holocarboxylase synthetase)
- BAD (BCL2 associated agonist of cell death)

Kinase: RAF1 (Raf-1 proto-oncogene, serine/threonine kinase)
